Set: hsa-miR-4522
Species: Homo sapiens
Database: Harmonizome dataset TargetScan Predicted Nonconserved microRNA Targets
Link: http://www.targetscan.org/cgi-bin/targetscan/vert_70/targetscan.cgi?mirg=hsa-miR-4522
Set type: microRNA
Association: target gene-microRNA associations predicted using nonconserved miRNA seed sequences
Measurement: association by computational motif search

Genes (369):
RANBP3L, IL36B, ZC3H12A, APOBEC3B, ZNF587B, UBE2U, JADE1, HEY2, DROSHA, ZC4H2, APOBEC3A, SLC25A45, LEPR, DIDO1, CPOX, FAM107A, RPE, PCCA, CCR4, SLC35E4, ZNF552, PNLIPRP3, SLC7A13, ZNF18, G2E3,
RUFY3, INSYN2A, PDE6A, VPS13D, RP1L1, LINC01205, DEPTOR, GAL, HNF1B, NMT2, SCML4, ABCC4, SYTL4, LRRC31, PID1, ADAM18, COX16, SLC26A2, AGFG1, SLITRK2, FGD4, TCTA, SNCAIP, GPRASP3, IDI1,
SYNJ2BP-COX16, MLC1, SPECC1, RTF2, SMYD4, NCMAP, TMEM250, PEAK1, APOL4, MEGF9, ITSN2, MATCAP2, SLC35G3, NECTIN4, IGFL4, ANKRD20A2P, COL9A1, SIGLEC5, DIO1, KDM2B, RTN4, GIMAP4, RBM24, CRPPA, CDADC1,
MTR, CCDC62, ANKRD20A3P, ANKRD20A1, SLC26A7, FCGR2B, ZNF792, C1orf50, SLC2A13, NHSL3, OXER1, GNE, HS3ST5, GBA1, SMCR8, ADAM29, ANKRD20A4P, RNF138, MBLAC1, CCDC102B, F8, ZNF805, CERKL, C4orf33, ESM1,
MBD3, MANBAL, HYCC1, SARS2, GNRHR, FANCD2, DAPP1, CHD2, KRTAP12-1, C19orf53, CNGB1, BAGE4, PLPBP, P2RY2, VANGL1, MASP1, FSHB, CCDC149, RPS29, CRNKL1, GJA4, ADAM12, SELENOV, UNC93A, L3HYPDH,
CLN6, BAGE5, VWA3A, ERGIC1, ZNF598, SNX33, GRAP, UCN2, BLOC1S2, LINGO1, GALR1, ATP2A3, MTFP1, ZC3H12C, FBLN1, NHLRC3, MYO9B, SLC43A3, OVOL1, KRTAP12-2, NAT10, SLC25A18, SEMA3C, APLNR, FADS1,
RSAD2, KCNC2, ZNF507, CD40LG, CYP11B2, CSPG5, PNN, MCU, LIMD1, ZNF737, TRAK1, GAD1, MPP2, TIMM17A, ADCK1, PECR, CSAD, BAGE2, DTNBP1, BAGE3, GPR35, THEM6, TLL2, PIWIL4, LAMTOR1,
AIMP2, HMBOX1, SLC35H1, XPO4, FREM1, OSM, HTATIP2, PES1, DGKD, VPS11, FCGR2A, HUWE1, GSN, KCNE1, ZNF862, RCOR1, CYP11B1, SOBP, ALKBH4, TLR4, TMCO4, PELI3, SLC22A17, TMEM151B, ACBD3,
PMS2, ARHGAP42, DLC1, TYSND1, ADA2, SPATA9, BRWD1, VAPB, GTF3C1, CCDC152, KIFC2, SLC13A1, TMEM33, IL17RD, MMACHC, TSHR, ZNF396, TOR1AIP2, PPP1R3B, UBIAD1, GRIK3, FCAR, OR51E1, CDCA8, B4GALT1,
ITGB3, EXTL3, NNT, CLCN4, VENTX, ATP8B4, WDR59, NALCN, CXCR1, GBP6, SGPL1, TMC7, BBS2, TRIM56, NDUFA7, STK10, LYPD1, OAS2, TMEM35B, SLC20A2, ABCB1, CHM, ACSL6, LDAH, LRIT2,
OST4, C1QTNF1, CUL9, GPM6B, ZCCHC18, SLC35A3, GABRB2, ABCB8, FSTL4, TMEM248, YPEL5, KCTD12, NKIRAS2, COQ9, XRCC2, CHST15, CREBL2, TRIQK, FAM149A, TMEM169, BMS1, EIF4H, PRR29, B3GALNT2, ASXL1,
ZFYVE26, PPM1D, KRT74, CAMTA1, GSE1, ETNK1, PIGN, PAQR7, RGMA, NUMBL, OLAH, FBXO31, ENDOU, APOL1, ZNF415, ANO6, TMPRSS5, ALOX15B, HNMT, RBM20, ETS1, SMURF1, C1orf116, PHACTR4, CASP10,
FMOD, KCTD6, ACVR1B, TRIM60, TRAPPC2, CAV3, TCP10L, CNIH3, ZNF221, EXOC2, RELB, STMN3, TMBIM1, YEATS2, PIGW, IGFBP4, SIX4, SETD4, LAD1, XPO7, EMC8, DNAJC27, SRP19, ADGRE2, WARS1,
DPAGT1, GCM1, TAFA4, USP20, SMAD9, CAPN13, ZNF26, FBXW2, ATP5MC3, TMEM61, SEMA5A, PDYN, ECPAS, GRIA1, PCDHB11, KCNS1, RNF5, IL10RA, TDRD1, TNFRSF8, ACVRL1, ST8SIA5, USP8, NOCT, ANKEF1,
OGA, MTFMT, MBP, ZNF219, MTMR7, MLH3, LIX1, LINC02898, SOCS2, ZNF23, KIAA1210, NHERF1, GRHL1, LAX1, SLC60A2, AGO2, SHOX, FLG2, EWSR1
